Organism: Homo sapiens
Source: DSigDB
Evidence: ChEMBL activity

Targets (1):
- MC4R (melanocortin 4 receptor)

Compound: CHEMBL501642
